Mumps
Homo sapiens, Harmonizome dataset DisGeNET Gene-Disease Associations

A viral infectious disease that results_in inflammation located_in salivary gland, has_material_basis_in Mumps virus, which is transmitted_by droplet spread of saliva or mucus from the mouth, nose, or throat of an infected person, or transmitted_by contaminated fomites. The infection has_symptom fever, has_symptom headache, has_symptom muscle aches, has_symptom tiredness, has_symptom loss of appetite, has_symptom swollen and tender salivary glands under the ears or jaw on one or both sides of the face. (Human Disease Ontology, DOID_10264)

Link: https://www.disgenet.org/browser/0/1/0/C0026780
Set type: disease
Association: gene-disease associations curated from genetic association studies
Measurement: genetic association by data aggregation from genome-wide association and other genetic association studies

Genes (21):
CASP3 CXCL10 EBI3 HSPA1A HSPA1B HSPB1 ICAM1 IFNA1 IFNA13 IL10RB IL18R1 IL2RA IL6 LAMP1 MFSD6 MRC1 OCLN SOAT1 STAT1 TLR2 TNF
